Cell type: Proximal tubular cells, Multiple tissues
Species: Homo sapiens
Database: singleCellBase
Subtypes: Convoluted tubule; Straight tubule
Papers: Localization of Cell Receptor-Related Genes of SARS-CoV-2 in the Kidney through Single-Cell Transcriptome Analysis
Tissue: Multiple tissues

Markers, PMID 32903321 (1):
- SLC13A3 (solute carrier family 13 member 3)

Markers, PMID 32903321 (1):
- SLC22A8 (solute carrier family 22 member 8)

Markers, PMID 32903321 (1):
SLC22A7

Markers, PMID 32903321 (6):
CUBN, DPEP1, GSTA1, MT1H, MT1HL1, RBP4
